# microtubule severing (GO:0051013)

Organism: Drosophila melanogaster
Source: FlyEnrichr library GO Biological Process GeneRIF Predicted zscore
Set type: genes predicted for the term from their co-expression with genes already linked to it

Genes (40):
Strica ball CG3251 Arf1 Pngl Pak3 blanks SAK Cdc42 loco Rala IntS14 Iswi Klp61F emb ncd dos mora vimar Cul4 Nsun2 mbf1 cpa Nup154 mst
koi drk cpb scra pav step Akap200 Ge-1 Eb1 Rab11 Sec6 Vang Rab35 Akt ena
